# Dppa2 (developmental pluripotency associated 2) (part 3 of 3)

Organism: Mus musculus
Source: TFLink, small- and large-scale evidence

Targets, continued:
Psmb4, Psmb6, Psmb7, Psmb8, Psmb9, Psmc2, Psmc3, Psmc3ip, Psmc5, Psmc6, Psmd1, Psmd10, Psmd11, Psmd12, Psmd13, Psmd14, Psmd3, Psmd4, Psmd5, Psme2, Psme3, Psme3ip1, Psme4, Psmf1, Psmg1,
Psmg2, Psmg3, Psmg4, Pspc1, Psph, Pspn, Psrc1, Pstk, Pstpip1, Pstpip2, Ptbp1, Ptbp3, Ptcd1, Ptcd2, Ptcd3, Ptch1, Ptch2, Ptchd1, Ptchd1as, Ptchd3, Ptcra, Ptdss2, Pten, Pter, Ptf1a,
Ptgds, Ptger1, Ptger3, Ptger4, Ptges, Ptges2, Ptges3, Ptges3l, Ptgfrn, Ptgir, Ptgis, Ptgr2, Ptgr3, Ptgs1, Ptgs2, Ptk2, Ptma, Ptms, Ptov1, Ptp4a1, Ptp4a2, Ptp4a3, Ptpa, Ptpdc1, Ptpn13,
Ptpn14, Ptpn18, Ptpn2, Ptpn20, Ptpn21, Ptpn3, Ptpn4, Ptpn5, Ptpn6, Ptpn7, Ptpn9, Ptpra, Ptprb, Ptprd, Ptprf, Ptprh, Ptprk, Ptprm, Ptprn2, Ptprs, Ptprt, Ptpru, Ptprz1, Ptrhd1, Pts,
Pttg1, Pttg1ip, Pum1, Pum2, Pum3, Pura, Purb, Purg, Pus1, Pus10, Pus3, Pus7, Pus7l, Pusl1, Pvalb, Pwwp2a, Pwwp2b, Pwwp3a, Pxdc1, Pxk, Pxmp2, Pxmp4, Pxn, Pxt1, Pxylp1,
Pygl, Pygo1, Pym1, Pyroxd1, Pyurf, Qdpr, Qki, Qrfp, Qrfpr, Qrfprl, Qrich1, Qrich2, Qrsl1, Qser1, Qsox1, Qtgal, Qtman, Qtrt2, R3hcc1, R3hdm2, R3hdm4, R3hdml, Rab10, Rab11a, Rab11b,
Rab11fip1, Rab11fip2, Rab11fip3, Rab11fip4, Rab12, Rab14, Rab15, Rab18, Rab1a, Rab20, Rab23, Rab27a, Rab27b, Rab29, Rab2a, Rab34, Rab35, Rab36, Rab37, Rab39a, Rab3a, Rab3b, Rab3c, Rab3d, Rab3gap2,
Rab3il1, Rab3ip, Rab40b, Rab40c, Rab43, Rab44, Rab4a, Rab4b, Rab5c, Rab6b, Rab7, Rab9, Rabep1, Rabep2, Rabepk, Rabgap1, Rabgef1, Rabggtb, Rabl2, Rabl3, Rabl6, Rac1, Rac3, Rack1, Rad1,
Rad17, Rad18, Rad21, Rad23a, Rad51ap1, Rad51ap2, Rad51c, Rad51d, Rad52, Rad54b, Rad54l2, Rad9b, Radil, Raet1e, Raf1, Rai1, Rai14, Rai2, Ralgapa2, Ralgapb, Ralgds, Ralgps1, Ralgps2, Raly, Ramac,
Ramacl, Ramp1, Ramp2, Ran, Ranbp1, Ranbp17, Ranbp6, Ranbp9, Rangap1, Rangrf, Rap1b, Rap1gap, Rap1gap2, Rap1gds1, Rap2a, Rap2c, Rapgef1, Rapgef2, Rapgef3, Rapgef4, Rapgef6, Rapgefl1, Raph1, Rapsn, Rara,
Rarb, Rarg, Rarres1, Rars1, Rars2, Rasa1, Rasa3, Rasa4, Rasal1, Rasal2, Rasal3, Rasd2, Rasef, Rasgef1a, Rasgef1b, Rasgef1c, Rasgrf1, Rasgrf2, Rasgrp1, Rasgrp2, Rasgrp3, Rasl10a, Rasl10b, Rasl11a, Rasl11b,
Rasl12, Rasl2-9, Rassf1, Rassf10, Rassf2, Rassf4, Rassf5, Rassf6, Rassf7, Rassf8, Raver2, Rb1, Rb1cc1, Rbak, Rbbp4, Rbbp6, Rbbp7, Rbbp8, Rbbp9, Rbck1, Rbfa, Rbfox2, Rbfox3, Rbis, Rbks,
Rbl2, Rbm12b1, Rbm12b2, Rbm14, Rbm15, Rbm15b, Rbm17, Rbm18, Rbm19, Rbm20, Rbm22, Rbm24, Rbm25, Rbm26, Rbm33, Rbm34, Rbm38, Rbm43, Rbm44, Rbm47, Rbm4b, Rbm5, Rbm6, Rbm7, Rbm8a,
Rbms1, Rbmx2, Rbmxl1, Rbp4, Rbp7, Rbpj, Rbpjl, Rbpms, Rbpms2, Rbsn, Rc3h1, Rc3h2, Rcan1, Rcbtb1, Rcbtb2, Rcc1, Rcc1l, Rcc2, Rccd1, Rce1, Rchy1, Rcl1, Rcn1, Rcor1, Rcor2,
Rcor3, Rcsd1, Rcvrn, Rd3, Rdh10, Rdh13, Rdh14, Rdh5, Rdm1, Rec8, Reck, Recql, Recql4, Recql5, Reep2, Reep3, Reep6, Rela, Relb, Relch, Rell1, Rell2, Reln, Relt, Rem1,
Rem2, Renbp, Repin1, Reps1, Reps2, Rere, Rerg, Resf1, Rest, Retreg1, Retreg2, Retreg3, Retsat, Rev1, Rev3l, Rexo1, Rexo2, Rexo4, Rexo5, Rfc1, Rfc2, Rfc3, Rfc4, Rffl, Rfk,
Rflna, Rfng, Rft1, Rftn1, Rftn2, Rfwd3, Rfx1, Rfx3, Rfx4, Rfx5, Rfx6, Rfx7, Rfx8, Rfxap, Rgcc, Rgl1, Rgl2, Rgl3, Rgma, Rgp1, Rgs10, Rgs12, Rgs16, Rgs19, Rgs2,
Rgs20, Rgs22, Rgs3, Rgs5, Rgs6, Rgs7, Rgs8, Rgs9, Rgs9bp, Rhbdd1, Rhbdd2, Rhbdf2, Rhbdl1, Rhbdl2, Rhbg, Rhcg, Rhd, Rheb, Rhno1, Rho, Rhoa, Rhobtb1, Rhod, Rhof, Rhog,
Rhoj, Rhoq, Rhot1, Rhot2, Rhou, Rhox13, Rhpn2, Ribc1, Ribc2, Ric1, Ric3, Ric8a, Ric8b, Rictor, Rida, Rif1, Rigi, Rilp, Rilpl1, Rimbp2, Rimkla, Rimklb, Rims1, Rims2, Rims3,
Rims4, Rin1, Rin3, Ring1, Rint1, Riok1, Riok2, Riok3, Riox1, Riox2, Ripk1, Ripk4, Ripor1, Ripor2, Ripor3, Ripply2, Ripply3, Rita1, Rlf, Rln3, Rmc1, Rmdn2, Rmdn3, Rmi2, Rmnd5a,
Rmnd5b, Rmp64, Rnaseh1, Rnaseh2a, Rnaseh2b, Rnaseh2c, Rnasek, Rnaset2a, Rnaset2b, Rnd1, Rnf10, Rnf103, Rnf111, Rnf114, Rnf115, Rnf121, Rnf123, Rnf126, Rnf128, Rnf13, Rnf130, Rnf135, Rnf138, Rnf139, Rnf14,
Rnf141, Rnf144a, Rnf144b, Rnf145, Rnf149, Rnf152, Rnf157, Rnf166, Rnf167, Rnf169, Rnf17, Rnf170, Rnf182, Rnf185, Rnf187, Rnf19b, Rnf2, Rnf20, Rnf207, Rnf208, Rnf212, Rnf214, Rnf215, Rnf216, Rnf217,
Rnf220, Rnf227, Rnf25, Rnf26, Rnf26rt, Rnf31, Rnf32, Rnf38, Rnf39, Rnf4, Rnf40, Rnf41, Rnf43, Rnf44, Rnf6, Rnf8, Rnft1, Rnft2, Rnmt, Rnpc3, Rnpep, Rnpepl1, Rnps1, Ro60, Robo1,
Robo2, Robo3, Rock1, Rock2, Rogdi, Rom1, Ropn1, Ror2, Rora, Rpa1, Rpa3, Rpap1, Rpap2, Rpap3, Rpe, Rpf1, Rpgr, Rpgrip1l, Rph3a, Rph3al, Rpia, Rpl10l, Rpl11, Rpl13, Rpl13a,
Rpl14, Rpl18, Rpl18a, Rpl21, Rpl22, Rpl22l1, Rpl23, Rpl23a, Rpl27, Rpl3, Rpl30, Rpl31, Rpl32, Rpl35, Rpl35a, Rpl36a, Rpl37, Rpl39, Rpl39l, Rpl4, Rpl41, Rpl5, Rpl6, Rpl7, Rpl7a,
Rpl7l1, Rpl9, Rplp1, Rplp2, Rpn2, Rpp14, Rpp21, Rpp25, Rpp38, Rprd1b, Rprd2, Rprm, Rprml, Rps10, Rps12, Rps13, Rps15, Rps15a, Rps16, Rps17, Rps18-ps6, Rps19, Rps19bp1, Rps2, Rps20,
Rps21, Rps23, Rps23rg1, Rps24, Rps27, Rps27l, Rps29, Rps4x, Rps5, Rps6ka1, Rps6ka2, Rps6ka3, Rps6ka4, Rps6ka5, Rps6ka6, Rps6kb2, Rps6kc1, Rps7, Rps8, Rpsa, Rptor, Rpusd3, Rpusd4, Rragb, Rragd,
Rras, Rras2, Rreb1, Rrm2, Rrn3, Rrp1, Rrp12, Rrp1b, Rrp36, Rrp7a, Rrp8, Rrp9, Rsad1, Rsbn1, Rsbn1l, Rsl24d1, Rsph1, Rsph3a, Rsph3b, Rsph6a, Rsph9, Rspo1, Rspo4, Rspry1, Rsrc1,
Rsrp1, Rsu1, Rtbdn, Rtca, Rtkn, Rtkn2, Rtl5, Rtn1, Rtn2, Rtn4, Rtn4ip1, Rtn4r, Rtn4rl1, Rtn4rl2, Rtp4, Rubcn, Rubcnl, Rufy1, Rufy2, Rufy3, Rufy4, Rundc3a, Rundc3b, Runx1t1, Runx2,
Runx3, Rusc1, Rusc2, Rusf1, Ruvbl1, Ruvbl2, Rwdd1, Rwdd2a, Rwdd2b, Rwdd3, Rwdd4a, Rxfp4, Rxra, Rxrg, Rxylt1, Rybp, Ryr2, Ryr3, S100a10, S100a13, S100a16, S100a2, S100a3, S100pbp, S1pr2,
S1pr4, S1pr5, Saal1, Sack1a, Sack1b, Sack1c, Sack1e, Sack1f, Sack1g, Sack1h, Sacm1l, Sae1, Safb, Safb2, Sall3, Sall4, Samd1, Samd10, Samd11, Samd12, Samd13, Samd15, Samd4, Samd5, Samd8,
Samhd1, Samm50, Samtor, Sanbr, Sap25, Sapcd1, Sapcd2, Sar1b, Sardh, Sarm1, Sarnp, Sart1, Sart3, Sash1, Sass6, Satb1, Satb2, Sav1, Saysd1, Sbds, Sbf1, Sbk1, Sbno1, Sbspon, Sc5d,
Scaf1, Scaf11, Scaf4, Scaf8, Scamp3, Scamp4, Scamp5, Scap, Scara3, Scarb1, Scarb2, Scarf2, Scd1, Scg3, Scg5, Schip1, Sclt1, Scly, Scmh1, Scml2, Scml4, Scn1b, Scn3b, Scn4a, Scn4b,
Scn5a, Scn8a, Scn9a, Scnn1a, Scnn1b, Sco1, Sco2, Scp2, Scrib, Scrt1, Sct, Scube1, Scube2, Scube3, Scx, Sdad1, Sdc1, Sdc3, Sdc4, Sdcbp2, Sdccag8, Sde2, Sdf2, Sdf4, Sdha,
Sdhaf2, Sdhb, Sdhc, Sdhd, Sdk1, Sdk2, Sec11c, Sec13, Sec14l1, Sec14l2, Sec14l5, Sec22c, Sec23b, Sec24a, Sec24b, Sec24d, Sec31a, Sec31b, Sec61a2, Sec61b, Sec62, Secisbp2, Secisbp2l, Sel1l3, Selenbp2,
Selenof, Selenoh, Selenoi, Selenom, Selenon, Selenos, Selenov, Selplg, Sema3b, Sema3c, Sema3d, Sema3f, Sema3g, Sema4a, Sema4b, Sema4c, Sema4d, Sema4g, Sema5b, Sema6a, Sema6b, Sema6c, Sema6d, Sema7a, Senp1,
Senp3, Senp5, Senp6, Senp8, Sephs2, Sepsecs, Septin10, Septin11, Septin2, Septin3, Septin4, Septin6, Septin7, Septin8, Septin9, Serac1, Serbp1, Serf1, Serf2, Sergef, Serhl, Serinc2, Serinc4, Serp1, Serp2,
Serpinb5, Serpinb6a, Serpine1, Serpine2, Serpinf1, Serpini1, Sertad2, Sertad3, Sertad4, Sertm1, Sesn1, Sesn2, Sestd1, Set, Setbp1, Setd1a, Setd1b, Setd2, Setd5, Setd6, Setd7, Setdb2, Setx, Sez6, Sez6l,
Sez6l2, Sf1, Sf3a1, Sf3a2, Sf3b2, Sf3b3, Sfi1, Sfmbt1, Sfmbt2, Sfr1, Sfrp2, Sfswap, Sft2d2, Sfxn1, Sfxn4, Sfxn5, Sgca, Sgcd, Sgce, Sgf29, Sgip1, Sgk1, Sgk3, Sgms1, Sgms2,
Sgo1, Sgo2b, Sgpl1, Sgpp2, Sgsh, Sgsm1, Sgsm2, Sgsm3, Sgtb, Sh2b1, Sh2b3, Sh2d3c, Sh2d5, Sh2d6, Sh2d7, Sh3bgr, Sh3bgrl2, Sh3bgrl3, Sh3bp1, Sh3bp2, Sh3bp4, Sh3bp5, Sh3bp5l, Sh3d19, Sh3gl1,
Sh3gl2, Sh3gl3, Sh3glb2, Sh3kbp1, Sh3pxd2a, Sh3pxd2b, Sh3rf1, Sh3rf3, Sh3tc1, Sh3tc2, Sh3yl1, Shank1, Shank2, Shank3, Sharpin, Shb, Shc1, Shc2, Shc3, Shc4, Shcbp1l, Shd, She, Shf, Shfl,
Shisa5, Shisa6, Shisa7, Shisa8, Shisa9, Shisal1, Shisal2a, Shisal2b, Shkbp1, Shld2, Shoc2, Shox2, Shpk, Shprh, Shroom1, Shroom2, Shroom3, Sidt1, Sidt2, Sigirr, Siglec15, Sigmar1, Sik1, Sik3, Sike1,
Sim1, Sim2, Sin3a, Sin3b, Sinhcaf, Sipa1, Sipa1l1, Sipa1l3, Sir2l1, Siral2, Sirpa, Sirt1, Sirt3, Sirt4, Sirt6, Sirt7, Six1, Six2, Six4, Ska3, Skap1, Skap2, Ski, Skic2, Skic8,
Skil, Skor1, Skp2, Slain1, Slain2, Slbp, Slc10a3, Slc10a4-ps, Slc10a7, Slc11a1, Slc11a2, Slc12a2, Slc12a3, Slc12a4, Slc12a5, Slc12a6, Slc12a7, Slc12a8, Slc12a9, Slc13a3, Slc13a4, Slc14a1, Slc14a2, Slc15a1, Slc15a4,
Slc16a10, Slc16a11, Slc16a14, Slc16a3, Slc16a6, Slc16a8, Slc16a9, Slc17a5, Slc17a7, Slc17a9, Slc18a2, Slc18a3, Slc18b1, Slc19a1, Slc19a2, Slc19a3, Slc1a1, Slc1a2, Slc1a5, Slc1a6, Slc1a7, Slc20a1, Slc20a2, Slc22a12, Slc22a14,
Slc22a15, Slc22a16, Slc22a21, Slc22a23, Slc22a3, Slc22a4, Slc22a5, Slc23a1, Slc23a2, Slc23a4, Slc24a2, Slc24a3, Slc24a4, Slc25a1, Slc25a10, Slc25a11, Slc25a12, Slc25a13, Slc25a16, Slc25a17, Slc25a2, Slc25a20, Slc25a22, Slc25a24, Slc25a25,
Slc25a27, Slc25a28, Slc25a29, Slc25a31, Slc25a32, Slc25a34, Slc25a35, Slc25a36, Slc25a38, Slc25a39, Slc25a4, Slc25a42, Slc25a43, Slc25a46, Slc25a5, Slc25a51, Slc25a53, Slc25a54, Slc26a11, Slc26a2, Slc26a5, Slc26a8, Slc26a9, Slc27a2, Slc27a3,
Slc27a4, Slc27a6, Slc28a1, Slc29a1, Slc29a2, Slc29a3, Slc2a1, Slc2a3, Slc2a5, Slc2a6, Slc2a9, Slc30a1, Slc30a2, Slc30a3, Slc30a4, Slc30a9, Slc31a2, Slc32a1, Slc33a1, Slc33a2, Slc34a2, Slc35a1, Slc35a2, Slc35a3, Slc35a4,
Slc35a5, Slc35b1, Slc35b2, Slc35b3, Slc35c1, Slc35d1, Slc35d2, Slc35d3, Slc35e1, Slc35e2, Slc35e3, Slc35f4, Slc35f5, Slc35g1, Slc35g2, Slc36a1, Slc37a1, Slc37a2, Slc37a3, Slc37a4, Slc38a1, Slc38a11, Slc38a12, Slc38a2, Slc38a3,
Slc38a6, Slc38a7, Slc38a8, Slc39a1, Slc39a13, Slc39a14, Slc39a3, Slc39a5, Slc39a6, Slc39a9, Slc40a1, Slc41a1, Slc41a2, Slc43a1, Slc43a2, Slc43a3, Slc44a1, Slc44a2, Slc44a4, Slc44a5, Slc45a1, Slc45a4, Slc46a3, Slc47a1, Slc47a2,
Slc48a1, Slc49a3, Slc49a4, Slc4a1ap, Slc4a2, Slc4a3, Slc4a4, Slc4a8, Slc50a1, Slc52a2, Slc52a3, Slc5a1, Slc5a2, Slc5a3, Slc5a5, Slc5a6, Slc5a8, Slc60a1, Slc60a2a, Slc60a2b, Slc61a1, Slc66a1, Slc66a2, Slc66a3, Slc67a2,
Slc68a1, Slc68a2, Slc6a11, Slc6a12, Slc6a15, Slc6a16, Slc6a17, Slc6a2, Slc6a20a, Slc6a21, Slc6a3, Slc6a4, Slc6a5, Slc6a6, Slc6a7, Slc6a8, Slc6a9, Slc72a1, Slc75a1, Slc7a1, Slc7a10, Slc7a11, Slc7a2, Slc7a4, Slc7a5,
Slc7a6, Slc7a6os, Slc7a7, Slc7a8, Slc8a2, Slc8a3, Slc9a1, Slc9a2, Slc9a3, Slc9a7, Slc9a8, Slc9a9, Slc9b1, Slc9b2, Slc9d1, Slco2a1, Slco3a1, Slco4a1, Slco4c1, Slco5a1, Slf1, Slfn4, Slirp, Slit1, Slit2,
Slit3, Slitrk3, Slitrk4, Slk, Slmap, Slpi, Sltm, Slx1b, Slx4, Slx4ip, Smad1, Smad2, Smad3, Smad4, Smad5, Smad7, Smad9, Smagp, Smap1, Smarca4, Smarcad1, Smarcal1, Smarcb1, Smarcc1, Smarcc2,
Smarcd1, Smarcd2, Smarcd3, Smarce1, Smc1a, Smc2, Smc3, Smchd1, Smco1, Smco2, Smco4, Smdt1, Smg1, Smg5, Smg6, Smg8, Smg9, Smim1, Smim10l1, Smim10l2a, Smim11, Smim12, Smim14, Smim19, Smim24,
Smim29, Smim33, Smim41, Smim5, Smim7, Smim8, Smn1, Smo, Smoc1, Smoc2, Smox, Smpd2, Smpd3, Smpd4, Smpd5, Sms, Smtn, Smtnl2, Smu1, Smurf1, Smurf2, Smyd1, Smyd2, Smyd4, Smyd5,
Snai2, Snai3, Snap25, Snap29, Snap47, Snap91, Snapc1, Snapc2, Snapc3, Snapc4, Snapin, Snca, Sncaip, Sncb, Sncg, Snf8, Snhg11, Snip1, Snorc, Snrk, Snrnp200, Snrnp25, Snrnp27, Snrnp35, Snrnp40,
Snrnp48, Snrpa, Snrpa1, Snrpb2, Snrpd2, Snrpd3, Snrpe, Snrpg, Snta1, Sntb1, Sntg1, Sntg2, Snupn, Snx1, Snx10, Snx11, Snx12, Snx14, Snx15, Snx17, Snx18, Snx19, Snx21, Snx22, Snx24,
Snx25, Snx29, Snx3, Snx31, Snx32, Snx33, Snx5, Snx7, Snx8, Snx9, Soat1, Soat2, Sobp, Socs1, Socs2, Socs3, Socs4, Socs5, Socs6, Socs7, Sohlh2, Sorbs2, Sorcs1, Sorcs2, Sorcs3,
Sorl1, Sort1, Sos1, Sos2, Sowahc, Sox1, Sox10, Sox11, Sox12, Sox13, Sox17, Sox18, Sox30, Sox5, Sox6, Sox7, Sox8, Sox9, Sp1, Sp4, Sp6, Sp9, Spaca1, Spaca4, Spaca6,
Spaca7b, Spaca9, Spag1, Spag16, Spag4, Spag6, Spag8, Spag9, Sparc, Spart, Spast, Spata1, Spata13, Spata17, Spata18, Spata2, Spata20, Spata22, Spata3, Spata31d1e, Spata31e2, Spata32, Spata4, Spata6, Spata6l,
Spata7, Spats1, Spats2, Spats2l, Spc25, Spcs1, Spdef, Spdye4b, Specc1, Spef1, Spef1l, Speg, Spesp1, Spg11, Spg7, Sphk1, Sphk2, Spi1, Spib, Spice1, Spin1, Spin2c, Spindoc, Spink10, Spink2,
Spint1, Spint2, Spire2, Spmap2, Spmip7, Spmip8, Spns1, Spns2, Spo11, Spock1, Spock2, Spock3, Spon1, Spon2, Spopl, Sppl3, Spr, Spred1, Spred2, Spring1, Sprn, Sprtn, Spry1, Spry2, Spryd3,
Spryd4, Spryd7, Spsb1, Spsb3, Spsb4, Sptan1, Sptb, Sptbn1, Sptbn4, Sptlc1, Sptlc2, Sptssa, Spty2d1, Sqle, Sqor, Sqstm1, Sra1, Src, Srcin1, Srd5a1, Srd5a2, Srd5a3, Srebf1, Srek1ip1, Srgap1,
Srgap2, Srgap3, Sri, Srm, Srp14, Srp68, Srp72, Srpk2, Srpra, Srpx, Srr, Srrd, Srrm1, Srrm2, Srrm4, Srrt, Srsf10, Srsf11, Srsf3, Srsf5, Srsf6, Srsf9, Srxn1, Ss18, Ss18l1,
Ssbp1, Ssbp2, Ssbp3, Ssc4d, Ssh1, Ssh2, Ssh3, Ssmem1, Ssna1, Sspn, Sspo, Ssr2, Ssr3, Ssr4, Sstr1, Sstr2, Sstr4, Ssu72, Ssx2ip, St13, St14, St3gal2, St3gal3, St3gal4, St3gal5,
St3gal6, St6gal1, St6gal2, St6galnac2, St6galnac3, St6galnac4, St6galnac5, St6galnac6, St7, St7l, St8sia1, St8sia2, St8sia3, St8sia4, St8sia5, St8sia6, Stab1, Stac, Stac2, Stag1, Stag2, Stag3, Stam, Stam2, Stambpl1,
Stard10, Stard13, Stard3, Stard3nl, Stard5, Stard6, Stard7, Stard9, Stat3, Stat5a, Stat5b, Stat6, Stau1, Stau2, Stbd1, Stc2, Steap1, Steap2, Steap3, Stim2, Stimate, Stip1, Stk10, Stk11, Stk16,
Stk24, Stk25, Stk26, Stk3, Stk31, Stk32a, Stk33, Stk36, Stk38, Stk40, Stkld1, Stmn1, Stmnd1, Stn1, Ston1, Ston2, Stox1, Stpg1, Stpg2, Stpg4, Stra6, Stradb, Strbp, Strc, Strip1,
Strip2, Strn4, Stt3a, Stt3b, Stum, Stx11, Stx12, Stx16, Stx17, Stx18, Stx1a, Stx1b, Stx2, Stx3, Stx4a, Stx5a, Stx6, Stx7, Stx8, Stxbp2, Stxbp3, Stxbp4, Stxbp5, Stxbp5l, Stxbp6,
Styx, Styxl1, Sub1, Sucla2, Suclg1, Suco, Suds3, Sufu, Sugct, Sugp1, Sugp2, Sulf1, Sulf2, Sult2a4, Sult2b1, Sult5a1, Sumf2, Sumo2, Sun1, Sun2, Sun3, Suox, Supt20, Supt5, Supt6,
Supt7l, Supv3l1, Surf1, Surf2, Surf6, Susd1, Susd2, Susd4, Susd5, Suv39h1, Suv39h2, Suz12, Sv2a, Sv2b, Sv2c, Svbp, Svil, Svop, Swsap1, Swt1, Syce1l, Syce2, Syce3, Sycp1, Sycp2,
Sycp2l, Sycp3, Syde2, Syk, Sympk, Syn1, Syn2, Syn3, Syna, Sync, Syncrip, Syndig1, Syndig1l, Syne2, Syne3, Syne4, Syngap1, Syngr1, Syngr3, Syngr4, Synj2, Synpo, Synpo2, Synpr, Synrg,
Sypl1, Sypl2, Sys1, Syt1, Syt10, Syt11, Syt12, Syt13, Syt14, Syt15, Syt16, Syt2, Syt3, Syt5, Syt6, Syt7, Syt8, Szt2, T, Tab1, Tab2, Tab3, Tac1, Tacc3, Taco1,
Tacr3, Tada2a, Tada2b, Tada3, Taf10, Taf11, Taf12, Taf15, Taf1a, Taf1b, Taf1c, Taf1d, Taf4, Taf5l, Taf6, Taf6l, Taf7l, Taf7l2, Taf8, Taf9, Taf9b, Tafa3, Tafa4, Tafa5, Tagln,
Tagln3, Tal1, Tal2, Tamalin, Tamm41, Tanc1, Tanc2, Tango2, Tank, Taok2, Taok3, Tap1, Tap2, Tapbp, Tapbpl, Tapt1, Tarbp1, Tarbp2, Tardbp, Tars1, Tars2, Tars3, Tas1r1, Tas1r2, Tas1r3,
Tatdn2, Tatdn3, Tax1bp3, Tbata, Tbc1d1, Tbc1d10b, Tbc1d13, Tbc1d14, Tbc1d17, Tbc1d19, Tbc1d20, Tbc1d22a, Tbc1d22b, Tbc1d24, Tbc1d25, Tbc1d4, Tbc1d7, Tbc1d8, Tbc1d9, Tbc1d9b, Tbcb, Tbccd1, Tbcd, Tbcel, Tbck,
Tbk1, Tbkbp1, Tbl1x, Tbl1xr1, Tbl2, Tbl3, Tbp, Tbpl1, Tbr1, Tbrg1, Tbrg4, Tbx10, Tbx15, Tbx18, Tbx2, Tbx20, Tbx21, Tbx3, Tbx4, Tbx5, Tbxa2r, Tc2n, Tcaf1, Tcea1, Tcea2,
Tcea3, Tceal7, Tceanc, Tceanc2, Tcerg1l, Tcf12, Tcf15, Tcf23, Tcf24, Tcf25, Tcf3, Tcf4, Tcf7, Tcf7l2, Tchp, Tcirg1, Tcl1, Tcof1, Tcp1, Tcp11, Tcp11l1, Tcta, Tcte2, Tdg, Tdh,
Tdp1, Tdp2, Tdrd1, Tdrd12, Tdrd3, Tdrd5, Tdrd6, Tdrd7, Tdrd9, Tdrkh, Tdrp, Tead2, Tead3, Tec, Tecpr1, Tecpr2, Tedc1, Teddm2, Tef, Tek, Tekt2, Tekt5, Tektl1, Telo2, Tenm2,
Tenm3, Tenm4, Tent2, Tent4a, Tent4b, Tepsin, Terb2, Terf2, Tert, Tesk1, Tesk2, Tesmin, Tet1, Tet2, Tet3, Tex10, Tex101, Tex11, Tex12, Tex14, Tex15, Tex19.1, Tex2, Tex22, Tex26,
Tex261, Tex264, Tex30, Tex46, Tex9, Tfam, Tfap2c, Tfap2e, Tfap4, Tfb1m, Tfb2m, Tfcp2l1, Tfdp1, Tfdp2, Tfe3, Tfeb, Tfg, Tfip11, Tfpt, Tfr2, Tfrc, Tgds, Tgfa, Tgfb1, Tgfb1i1,
Tgfb2, Tgfbi, Tgfbr3l, Tgfbrap1, Tgif1, Tgif2, Tgm1, Tgm2, Tgs1, Tgtp1, Tgtp2, Th, Tha1, Thada, Thap12, Thap2, Thap3, Thap4, Thap7, Thbs1, Thbs3, Thbs4, Them4, Them6, Them7,
Themis2, Thg1l, Thnsl1, Thnsl2, Thoc1, Thoc6, Thoc7, Thop1, Thpo, Thra, Thrap3, Thrb, Thrsp, Thsd1, Thsd4, Thsd7a, Thsd7b, Thtpa, Thumpd1, Thumpd2, Thumpd3, Thyn1, Tia1, Tiam1, Ticam1,
Ticam2, Tifa, Tigar, Tigd2, Tigd3, Tigd5, Timcc, Timeless, Timm10b, Timm17b, Timm22, Timm23, Timm44, Timm50, Timm8a2, Timm8b, Timmdc1, Timp1, Timp2, Timp3, Timp4, Tinagl1, Tiparp, Tipin, Tirap,
Tjp1, Tjp3, Tk1, Tk2, Tkt, Tktl1, Tktl2, Tlcd1, Tlcd2, Tlcd3a, Tldc2, Tle1, Tle2, Tle3, Tle4, Tle5, Tlk1, Tlk2, Tln1, Tln2, Tlr5, Tlx2, Tm2d1, Tm2d2, Tm2d3,
Tm4sf1, Tm6sf1, Tm6sf2, Tm7sf2, Tm7sf3, Tm9sf1, Tm9sf2, Tm9sf3, Tm9sf4, Tm9sf5, Tma16, Tma7, Tmbim1, Tmbim4, Tmbim6, Tmc5, Tmc6, Tmc7, Tmc8, Tmcc1, Tmcc2, Tmcc3, Tmco1, Tmco6, Tmed2,
Tmed3, Tmed4, Tmed7, Tmed8, Tmed9, Tmeff1, Tmeff2, Tmem101, Tmem106b, Tmem106c, Tmem107, Tmem109, Tmem11, Tmem116, Tmem117, Tmem119, Tmem120a, Tmem120b, Tmem121, Tmem121b, Tmem123, Tmem126a, Tmem126b, Tmem127, Tmem128,
Tmem130, Tmem131, Tmem131l, Tmem132a, Tmem132b, Tmem132c, Tmem135, Tmem140, Tmem143, Tmem147, Tmem14c, Tmem150a, Tmem150c, Tmem151a, Tmem151b, Tmem161a, Tmem164, Tmem165, Tmem167, Tmem167b, Tmem168, Tmem169, Tmem170, Tmem170b, Tmem171,
Tmem175, Tmem177, Tmem178, Tmem178b, Tmem179, Tmem179b, Tmem181a, Tmem183a, Tmem184a, Tmem184b, Tmem185a, Tmem185b, Tmem186, Tmem191, Tmem196, Tmem198, Tmem198b, Tmem200c, Tmem201, Tmem203, Tmem208, Tmem209, Tmem210, Tmem214, Tmem215,
Tmem216, Tmem217, Tmem218, Tmem219, Tmem220, Tmem223, Tmem229a, Tmem229b, Tmem230, Tmem231, Tmem235, Tmem237, Tmem238, Tmem240, Tmem242, Tmem243, Tmem245, Tmem247, Tmem25, Tmem255a, Tmem255b, Tmem258, Tmem259, Tmem26, Tmem260,
Tmem266, Tmem267, Tmem268, Tmem269, Tmem270, Tmem271rt, Tmem275, Tmem33, Tmem38a, Tmem39a, Tmem39b, Tmem40, Tmem42, Tmem43, Tmem44, Tmem45a, Tmem47, Tmem51, Tmem54, Tmem59, Tmem59l, Tmem60, Tmem62, Tmem63a, Tmem63b,
Tmem65, Tmem67, Tmem68, Tmem70, Tmem79, Tmem80, Tmem82, Tmem88, Tmem8b, Tmem9, Tmem91, Tmem94, Tmem97, Tmem98, Tmem9b, Tmf1, Tmie, Tmod2, Tmpo, Tmprss12, Tmprss13, Tmprss3, Tmprss4, Tmsb15a, Tmt1a2,
Tmt1a3, Tmtc1, Tmtc2, Tmtc3, Tmtc4, Tmub1, Tmx2, Tmx4, Tnfaip1, Tnfaip2, Tnfaip3, Tnfaip8, Tnfaip8l3, Tnfrsf11a, Tnfrsf12a, Tnfrsf13c, Tnfrsf14, Tnfrsf18, Tnfrsf19, Tnfrsf25, Tnfrsf9, Tnfsf11, Tnfsf12, Tnfsf9, Tnfsfm13,
Tnik, Tnip1, Tnip2, Tnk1, Tnk2, Tnks2, Tnni1, Tnni2, Tnni3, Tnnt1, Tnnt2, Tnpo1, Tnpo2, Tnpo3, Tnrc18, Tnrc6c, Tns1, Tns3, Tns4, Tob1, Tob2, Toe1, Tom1l1, Tomm40, Tomm5,
Tomm6, Tomm7, Top1, Top1mt, Top2a, Top2b, Top3b, Top6bl, Topaz1, Topbp1, Tor1aip1, Tor1aip2, Tor1b, Tor3a, Tox, Tox2, Tox3, Tpbg, Tpcn1, Tpd52, Tpd52l1, Tpd52l2, Tpgs2, Tpi1, Tpk1,
Tpm1, Tpm3-rs7, Tpm4, Tpmt, Tpp2, Tppp, Tppp3, Tpr, Tpra1, Tprg1l, Tprn, Tpsb2, Tpsg1, Tpst2, Tpt1, Trabd, Trabd2b, Tradd, Traf1, Traf3, Traf4, Traf5, Traf6, Traf7, Trafd1,
Traip, Traj27, Traj52, Trak1, Trak2, Tram1, Tram2, Trank1, Trap1, Trappc10, Trappc11, Trappc13, Trappc14, Trappc2, Trappc2l, Trappc3, Trappc6a, Trappc8, Trbj2-5, Trbj2-7, Trdj2, Trdmt1, Trem3, Trex1, Trex2,
Trf, Trhde, Triap1, Trib1, Trib2, Trib3, Trim11, Trim13, Trim14, Trim15, Trim16, Trim17, Trim2, Trim23, Trim24, Trim26, Trim29, Trim3, Trim32, Trim36, Trim37, Trim39, Trim41, Trim44, Trim46,
Trim47, Trim50, Trim56, Trim58, Trim59, Trim62, Trim67, Trim68, Trim7, Trim80, Trio, Triobp, Trip11, Trip12, Trip4, Trip6, Trir, Trmo, Trmt1, Trmt10a, Trmt11, Trmt112, Trmt13, Trmt1l, Trmt2a,
Trmt2b, Trmt44, Trmt5, Trmt6, Trmt9b, Trmu, Trnau1ap, Trnp1, Trnt1, Tro, Trp53bp1, Trp53i11, Trp53i13, Trp53inp1, Trp53inp2, Trp53rka, Trp53rkb, Trp73, Trpc4ap, Trpc6, Trpm1, Trpm2, Trpm3, Trpm5, Trpm6,
Trpm7, Trpm8, Trps1, Trpt1, Trpv2, Trpv4, Trrap, Trub1, Trub2, Tsacc, Tsc1, Tsc2, Tsc22d1, Tsc22d2, Tsc22d3, Tsc22d4, Tsen15, Tsen2, Tsen34, Tsen54, Tsfm, Tsg101, Tsga10, Tshr, Tshz2,
Tshz3, Tsks, Tsku, Tsn, Tsnax, Tspan11, Tspan12, Tspan13, Tspan17, Tspan18, Tspan2, Tspan32, Tspan33, Tspan4, Tspan5, Tspan6, Tspan9, Tspear, Tspo, Tspoap1, Tspyl2, Tsr1, Tsr2, Tssc4, Tssk2,
Tssk3, Tssk6, Tstd2, Ttbk2, Ttc1, Ttc13, Ttc14, Ttc16, Ttc19, Ttc21a, Ttc21b, Ttc22, Ttc23, Ttc27, Ttc28, Ttc29, Ttc3, Ttc33, Ttc38, Ttc39a, Ttc39c, Ttc39d, Ttc4, Ttc41, Ttc7,
Ttc7b, Ttc9, Ttc9c, Ttf2, Tti1, Ttk, Ttl, Ttll10, Ttll12, Ttll3, Ttll4, Ttll5, Ttll8, Ttll9, Ttn, Ttpa, Ttpal, Ttyh1, Ttyh2, Ttyh3, Tub, Tuba3a, Tuba8, Tubb3, Tubb4b,
Tubb6, Tubd1, Tubg1, Tubg2, Tubgcp3, Tubgcp4, Tubgcp5, Tubgcp6, Tulp1, Tulp3, Tulp4, Tusc2, Tut4, Tut7, Tvp23a, Tvp23b, Twf2, Twnk, Txlna, Txn1, Txn2, Txndc11, Txndc15, Txndc16, Txndc17,
Txndc5, Txndc9, Txnip, Txnl1, Txnl4a, Txnrd1, Txnrd2, Tyms, Tyro3, Tyw1, Tyw3, U2af1, U2surp, U90926, Uaca, Uap1, Uap1l1, Uba1, Uba5, Uba6, Uba7, Ubac1, Ubac2, Ubald1, Ubald2,
Ubap2, Ubap2l, Ubash3a, Ubash3b, Ubc, Ube2a, Ube2b, Ube2d1, Ube2d2a, Ube2d2b, Ube2d3, Ube2e1, Ube2e2, Ube2e3, Ube2f, Ube2fb, Ube2g1, Ube2i, Ube2j1, Ube2j2, Ube2k, Ube2l6, Ube2m, Ube2n, Ube2o,
Ube2q1, Ube2q2, Ube2ql1, Ube2r2, Ube2t, Ube2v2, Ube2w, Ube2z, Ube3a, Ube3b, Ube3c, Ube3d, Ube4b, Ubfd1, Ubiad1, Ubl3, Ubl4a, Ublcp1, Ubn2, Ubp1, Ubqln1, Ubqln4, Ubr1, Ubr4, Ubr7,
Ubtd1, Ubtd2, Ubxn10, Ubxn11, Ubxn2a, Ubxn6, Ubxn8, Uchl1, Uchl5, Uck1, Uck2, Uckl1, Ucn, Ucp1, Ucp2, Uevld, Ufd1, Ufl1, Ufm1, Ufsp2, Ugcg, Uggt1, Uggt2, Ugt1a6a, Ugt3a2,
Ugt8a, Uhmk1, Uhrf2, Ulbp1, Ulk1, Ulk2, Ulk4, Umps, Unc119, Unc119b, Unc13a, Unc13b, Unc13d, Unc45b, Unc50, Unc5a, Unc5b, Unc5c, Unc5cl, Unc5d, Unc80, Unc93a, Unc93b1, Ung, Unk,
Unkl, Upb1, Upk3a, Upk3bl, Upp1, Upp2, Uqcc1, Uqcc2, Uqcc4, Uqcc5, Uqcc6, Uqcrc2, Uqcrfs1, Uqcrh, Uqcrq, Urad, Urah, Urb2, Urgcp, Uri1, Urm1, Uros, Usb1, Usf1, Usf2,
Usf3, Ush1c, Ush1g, Uso1, Usp1, Usp10, Usp13, Usp14, Usp15, Usp16, Usp18, Usp19, Usp2, Usp21, Usp25, Usp27x, Usp28, Usp29, Usp30, Usp31, Usp32, Usp33, Usp34, Usp35, Usp36,
Usp37, Usp39, Usp4, Usp40, Usp42, Usp43, Usp45, Usp46, Usp47, Usp48, Usp49, Usp5, Usp50, Usp53, Usp6nl, Usp8, Uspl1, Utf1, Utp14a, Utp14b, Utp15, Utp18, Utp23, Utp25, Utp4,
Utp6, Uvrag, Uxs1, Uxt, Vamp1, Vamp2, Vamp4, Vangl1, Vangl2, Vars1, Vars2, Vash1, Vash2, Vav1, Vav2, Vav3, Vax1, Vax2, Vcam1, Vcan, Vcf1, Vcpip1, Vcpkmt, Vdac1, Vdac2,
Vdac3, Vegfa, Vegfb, Vegfc, Vezt, Vgf, Vgll2, Vgll3, Vgll4, Vhl, Vil1, Vill, Vim, Vipas39, Vipr1, Vipr2, Vldlr, Vma12, Vma21, Vmac, Vmn1r4, Vmn2r69, Vmp1, Vopp1, Vpreb1a,
Vps11, Vps13a, Vps13b, Vps13c, Vps13d, Vps16, Vps18, Vps25, Vps26a, Vps28, Vps29, Vps33a, Vps33b, Vps35, Vps35l, Vps37a, Vps37b, Vps37c, Vps37d, Vps45, Vps4a, Vps4b, Vps51, Vps52, Vps53,
Vps54, Vps72, Vps8, Vps9d1, Vrk2, Vrk3, Vsig10, Vsig8, Vsir, Vstm2a, Vstm2b, Vstm2l, Vsx1, Vsx2, Vta1, Vti1a, Vti1b, Vtn, Vwa2, Vwa3b, Vwa5b1, Vwa5b2, Vwa7, Vwa8, Vwc2,
Vwce, Vwde, Vwf, Wac, Wapl, Wars1, Wars2, Wasf1, Wasf2, Washc1, Washc2, Washc3, Washc4, Washc5, Wasl, Wbp1, Wbp11, Wbp1l, Wbp2nl, Wbp4, Wdfy1, Wdfy3, Wdhd1, Wdr1, Wdr11,
Wdr12, Wdr13, Wdr25, Wdr26, Wdr3, Wdr36, Wdr38, Wdr4, Wdr41, Wdr44, Wdr45, Wdr45b, Wdr46, Wdr47, Wdr5, Wdr53, Wdr5b, Wdr6, Wdr62, Wdr7, Wdr70, Wdr73, Wdr74, Wdr75, Wdr76,
Wdr77, Wdr81, Wdr83, Wdr83os, Wdr90, Wdr91, Wdr95, Wdsub1, Wdtc1, Wfdc1, Wfdc12, Wfdc2, Wfdc3, Wfdc9, Wfikkn2, Whamm, Whr1, Whrn, Wif1, Wipf1, Wipf2, Wipf3, Wiz, Wls, Wnk1,
Wnk2, Wnk4, Wnt1, Wnt10a, Wnt10b, Wnt11, Wnt16, Wnt2, Wnt2b, Wnt3, Wnt3a, Wnt4, Wnt5a, Wnt5b, Wnt6, Wnt7a, Wnt7b, Wnt9a, Wnt9b, Wrap53, Wrap73, Wrn, Wrnip1, Wsb2, Wscd1,
Wscd2, Wtap, Wtip, Wwc1, Wwc2, Wwox, Wwp1, Wwp2, Wwtr1, Xbp1, Xirp1, Xk, Xkr4, Xkr5, Xkr7, Xkr8, Xlr5a, Xlr5c, Xndc1, Xntrpc, Xpc, Xpnpep1, Xpnpep3, Xpo1, Xpo4,
Xpo5, Xpo6, Xpo7, Xpot, Xpr1, Xrcc1, Xrcc2, Xrcc3, Xrcc4, Xrcc6, Xtbd1, Xxylt1, Xylt2, Yae1d1, Yaf2, Yars1, Yars2, Ybx2, Ybx3, Yeats4, Yes1, Yif1a, Yif1b, Yipf2, Yipf3,
Yipf6, Yjefn3, Yju2b, Ykt6, Ylpm1, Yme1l1, Ypel1, Ypel2, Yrdc, Ythdc1, Ythdf1, Ythdf2, Ywhab, Ywhag, Ywhah, Ywhaq, Ywhaz, Yy1, Yy2, Zan, Zap70, Zar1, Zbed4, Zbed6, Zbtb1,
Zbtb10, Zbtb12, Zbtb14, Zbtb16, Zbtb17, Zbtb18, Zbtb2, Zbtb20, Zbtb21, Zbtb22, Zbtb24, Zbtb25, Zbtb3, Zbtb32, Zbtb33, Zbtb34, Zbtb35, Zbtb37, Zbtb38, Zbtb4, Zbtb41, Zbtb42, Zbtb43, Zbtb44, Zbtb45,
Zbtb46, Zbtb47, Zbtb48, Zbtb49, Zbtb5, Zbtb7a, Zbtb7b, Zbtb7c, Zbtb8b, Zbtb8os, Zc2hc1a, Zc3h11a, Zc3h12c, Zc3h13, Zc3h15, Zc3h18, Zc3h3, Zc3h6, Zc3h7a, Zcchc14, Zcchc17, Zcchc18, Zcchc2, Zcchc24, Zcchc3,
Zcchc4, Zcchc8, Zcrb1, Zdbf2, Zdhhc12, Zdhhc14, Zdhhc16, Zdhhc17, Zdhhc18, Zdhhc19, Zdhhc2, Zdhhc21, Zdhhc23, Zdhhc24, Zdhhc25, Zdhhc3, Zdhhc4, Zdhhc5, Zdhhc6, Zdhhc7, Zdhhc8, Zdhhc9, Zeb1, Zeb2, Zer1,
Zfand1, Zfand2a, Zfand2b, Zfand3, Zfand4, Zfand5, Zfas1, Zfc3h1, Zfhx2, Zfhx3, Zfp1006, Zfp101, Zfp105, Zfp106, Zfp109, Zfp11, Zfp110, Zfp111, Zfp113, Zfp114, Zfp119a, Zfp119b, Zfp12, Zfp128, Zfp13,
Zfp141, Zfp142, Zfp146, Zfp148, Zfp174, Zfp184, Zfp185, Zfp219, Zfp235, Zfp236, Zfp24, Zfp248, Zfp251, Zfp26, Zfp263, Zfp273, Zfp275, Zfp276, Zfp277, Zfp280b, Zfp280c, Zfp280d, Zfp282, Zfp292, Zfp296,
Zfp30, Zfp316, Zfp319, Zfp326, Zfp335, Zfp346, Zfp354a, Zfp354b, Zfp358, Zfp362, Zfp365, Zfp367, Zfp369, Zfp36l2, Zfp37, Zfp382, Zfp384, Zfp385b, Zfp39, Zfp395, Zfp397, Zfp398, Zfp40, Zfp408, Zfp41,
Zfp414, Zfp422, Zfp423, Zfp426, Zfp442, Zfp451, Zfp458, Zfp46, Zfp467, Zfp473, Zfp488, Zfp493, Zfp507, Zfp512b, Zfp513, Zfp516, Zfp518a, Zfp518b, Zfp523, Zfp524, Zfp526, Zfp532, Zfp536, Zfp551, Zfp558,
Zfp560, Zfp563, Zfp566, Zfp568, Zfp57, Zfp579, Zfp580, Zfp592, Zfp597, Zfp598, Zfp599, Zfp60, Zfp606, Zfp607a, Zfp609, Zfp61, Zfp612, Zfp617, Zfp618, Zfp619, Zfp62, Zfp628, Zfp629, Zfp637, Zfp638,
Zfp639, Zfp64, Zfp641, Zfp646, Zfp647, Zfp65, Zfp652, Zfp653, Zfp655, Zfp658, Zfp661, Zfp663, Zfp664, Zfp667, Zfp668, Zfp672, Zfp68, Zfp688, Zfp689, Zfp69, Zfp691, Zfp697, Zfp7, Zfp703, Zfp704,
Zfp706, Zfp707, Zfp709, Zfp710, Zfp712, Zfp715, Zfp74, Zfp740, Zfp746, Zfp750, Zfp758, Zfp763, Zfp768, Zfp770, Zfp771, Zfp777, Zfp786, Zfp787, Zfp788, Zfp790, Zfp800, Zfp804a, Zfp804b, Zfp808, Zfp810,
Zfp819, Zfp82, Zfp820, Zfp827, Zfp830, Zfp84, Zfp850, Zfp853, Zfp865, Zfp866, Zfp868, Zfp87, Zfp871, Zfp882, Zfp9, Zfp90, Zfp91, Zfp932, Zfp938, Zfp94, Zfp940, Zfp941, Zfp942, Zfp943, Zfp944,
Zfp949, Zfp950, Zfp956, Zfp958, Zfp959, Zfp961, Zfp963, Zfp975, Zfp976, Zfpl1, Zfpm1, Zfpm2, Zfr, Zfr2, Zfx, Zfyve1, Zfyve16, Zfyve19, Zfyve27, Zfyve28, Zfyve9, Zglp1, Zgpat, Zhx1, Zhx2,
Zhx3, Zic1, Zic3, Zic4, Zik1, Zim1, Zkscan16, Zkscan3, Zkscan6, Zkscan8, Zmat1, Zmat3, Zmat4, Zmat5, Zmiz1, Zmiz2, Zmym1, Zmym2, Zmym3, Zmym4, Zmym5, Zmynd11, Zmynd12, Zmynd19, Zmynd8,
Znfx1, Zng1, Znhit1, Znhit2, Znhit6, Znrf1, Znrf2, Znrf3, Zpbp2, Zpr1, Zranb2, Zranb3, Zrsr2-ps1, Zscan10, Zscan12, Zscan2, Zscan26, Zscan29, Zscan5b, Zswim1, Zswim5, Zswim6, Zswim7, Zswim9, Zup1,
Zxdc, Zyx, Zzef1, Zzz3
